GO term: magnesium ion transport from cytosol to endoplasmic reticulum
Species: Macaca mulatta
Database: Gene Ontology annotations
Description: The directed movement of magnesium ion from cytosol to endoplasmic reticulum.
Identifier: GO:0160176
Parent terms: is a cytosol to endoplasmic reticulum transport; is a magnesium ion transmembrane transport
Aspect: biological process
Evidence codes: IBA biological aspect of ancestor; IEA electronic annotation

Genes annotated directly (1):
- TMEM94 (transmembrane protein 94): involved in, IEA; IBA
